Organism: Homo sapiens
Source: ChEA3 tissue library, innate immunity
Content: genes co-expressed with the factor in samples of this tissue

Co-expressed genes (300):
IKZF4, PACS1, CELF1, FASN, PRRC2A, RAB5B, ZNF621, ZNF776, ZC3H7B, CBL, SRCAP, ZNF592, HNRNPUL1, ACLY, ZNF740, AC003006.7, ZNF251, EP400, GATAD2B, HP1BP3, SOSTDC1, RAB30, EIF4G2, SNRNP200, SPEN,
RNF43, WNK1, ZMYM3, SF3A1, WDR82, GLYR1, DHCR7, HMGCR, EHMT1, UCP3, TYW1, MT-ND5, TRRAP, MYO18B, ZNF609, SON, SP1, CTCF, TREML2, LARP1, MT-ND4, KDM2A, ARID1A, ZNF594, GON4L,
STRIP1, ANKFN1, RP11-50E11.2, ZNF197, CIC, YY1, PRICKLE3, RP11-677M14.6, MARF1, MED12, NMD3P1, RP11-1060J15.3, DHCR24, ZNF780B, RP11-142L1.3, PCGF7P, HMGB1P7, CCDC187, FAM90A9, FAM90A18, FAM90A19, FAM90A16, OR2AO1P, EEF1DP6, OR11H12,
CTD-2643K12.1, RPS3AP41, HMGB1P16, OR2A7, OBSCN-AS1, SRMP2, PDPK1, CH17-60O17.7, RP11-236P24.1, CBR4, SHLD2P2, RPL36AP13, RP11-151H2.3, MROH2B, UBE4B, RP11-1084A12.1, RP11-175P19.2, RP11-480N24.4, RPS6P7, SEC31A, NSD1, OR11H13P, DBIL5P2, TSHZ1, EIF4G1,
ACTN4, STARD4, MBD3L3, SPRED2, PRR12, KDM5C, GIGYF2, NFX1, UTP14C, XBP1P1, RPL32P26, ZNF518A, SLC35E1, EEF2, KCNJ12, BCL9L, DDX42, FADS2, RAD50, RP11-73E6.2, MSMO1, IGKV1-9, GTF3C1, RBM26, SYPL2,
RP11-432M8.18, EIF2AK1, PRRC2C, OTP, TET3, XPO7, PRORSD1P, NME9, POM121, MED14, RPS6P16, DDX17, CHD4, SRRM2, SEC16A, RBM12B, KLC2, UBAP2L, MCM3AP, CABIN1, FDFT1, NR2C2, RP11-767N6.2, ESAM, GCN1,
R3HDM2, ST13P5, VPS13D, OSBPL7, RP11-834C11.7, EP300, SLC35E2B, DCAF7, RP11-383F6.1, PAK2, GTF2I, GPATCH8, RP11-766H1.1, HECTD4, FTLP15, RP11-472B18.1, GLIS2, FOXK1, ZRSR2P1, RABL2A, DCAF8, MRTFB, ILF3, RANBP10, DAO,
POM121C, LRP8, ACACA, POGZ, MTMR4, RPS26P56, SF3B1, MED1, NEXMIF, MTND5P5, DNAAF10, LYG2, TOPBP1, SBF1, RHBDD1, KIF2A, TRAV29DV5, XPO1, TULP1, CNOT6, TEX12, ATP8B2, TRAK1, FGD1, RP5-1009N12.1,
BAZ2A, BAG6, USP34, POLR2B, XRCC6P2, PRDM10, DIDO1, ZC3H11A, SMARCC1, GSE1, ANKRD17, SUDS3, ARHGEF7, TNRC6A, ZNF587B, RAVER1, NOMO3, ZNF460, AP3M1, RAB11FIP4, SCRIB, DIAPH1, FAM50B, WASF2, PPP5C,
BIVM-ERCC5, CTC-471F3.5, PHF12, FOXJ3, HYOU1, GCC2, TRIM66, HUWE1, USP45, PIGFP2, NKRF, MAU2, ZNF24, RPRD2, DNHD1, SIN3A, DACH2, ZSCAN21, WASH5P, ZBTB35, MVK, TMED8, PIK3R2, GPHN, CREBBP,
RFX7, SUZ12, GFRAL, ABLIM1, TNRC18, ARHGEF17, MTCL2, CRAMP1, PBX2, ZNF221, HCFC1, ITPR3, ASXL2, KCNC3, VKORC1L1, TCF20, AGRN, FOXJ2, ADNP, SMG1, RBM33, FANCE, PPP1R14D, MEN1, NOXO1,
KHSRP, UBXN7, RPSAP18, SF1, TASOR, VHL, SELENON, PITPNM1, CASS4, NCOA6, LIG3, HIPK1, H3C6, PYGO2, MID1IP1, RPS11P6, FDPS, SUGP2, RP11-95J11.1, PRAME, ZBED4, ARID1B, ATP2B3, UBQLN4, PCDH9

Transcription factor: SREBF2 (sterol regulatory element binding transcription factor 2)
